# immunodeficiency 91

Organism: Danio rerio
Source: Alliance of Genome Resources disease annotations
Evidence codes: IEA electronic annotation

A primary immunodeficiency disease that is characterized by both immunodeficiency and recurrent infections, often to viruses or mycobacteria, as well as by hyperinflammation with systemic involvement and that has material basis in homozygous or compound heterozygous mutation in the ZNFX1 gene on chromosome 20q13.

Associated genes (1):
- znfx1 (zinc finger, NFX1-type containing 1): implicated via orthology, IEA based on ZNFX1 (Hsa)

Identifier: DOID:0061061
Synonyms: IMD91; immunodeficiency 91 and hyperinflammation
Parent terms: is a autosomal recessive disease; is a primary immunodeficiency disease
